HOXD3 (Homo sapiens): relations recorded in curated interaction databases

HOXD3 interacts with ALX4 (IntAct/BioGRID) [PMID 20211142]; CTH (BioGRID) [PMID 33961781]; DDB1 (IntAct/BioGRID) [PMID 20211142]; GM2A (BioGRID) [PMID 33961781]; HMGB1 (BioGRID) [PMID 8890171]; HOXC8 (IntAct/BioGRID) [PMID 32296183]; IGFN1 (IntAct/BioGRID) [PMID 32296183]; NFKBID (IntAct/BioGRID) [PMID 32296183]; SMARCD1 (IntAct/BioGRID) [PMID 32296183]; SPRYD4 (BioGRID) [PMID 33961781].